Organism: Homo sapiens
Source: miEAA, miRTarBase mature

microRNAs (1):
- hsa-miR-335-5p

microRNA set: SERPINB10
